Sphingolipid Catabolic Process (GO:0030149)
Homo sapiens, Enrichr library GO Biological Process 2026

Set type: genes annotated to a Gene Ontology biological process
Resource: http://www.geneontology.org/

Genes (33):
- ACER1 (alkaline ceramidase 1)
- ACER2 (alkaline ceramidase 2)
- ACER3 (alkaline ceramidase 3)
- ALDH3B1 (aldehyde dehydrogenase 3 family member B1)
- ALDH3B2 (aldehyde dehydrogenase 3 family member B2)
- ASAH1 (N-acylsphingosine amidohydrolase 1)
- ASAH2 (N-acylsphingosine amidohydrolase 2)
- CEL (carboxyl ester lipase)
- ENPP2 (ectonucleotide pyrophosphatase/phosphodiesterase 2)
- ENPP7 (ectonucleotide pyrophosphatase/phosphodiesterase 7)
- GALC (galactosylceramidase)
- GBA2 (glucosylceramidase beta 2)
- GBA3 (glucosylceramidase beta 3 (gene/pseudogene))
- GLA (galactosidase alpha)
- GM2A (ganglioside GM2 activator)
- M6PR (mannose-6-phosphate receptor, cation dependent)
- NEU2 (neuraminidase 2)
- NEU3 (neuraminidase 3)
- PLPP1 (phospholipid phosphatase 1)
- PLPP2 (phospholipid phosphatase 2)
- PLPP3 (phospholipid phosphatase 3)
- PPT1 (palmitoyl-protein thioesterase 1)
- SGPL1 (sphingosine-1-phosphate lyase 1)
- SGPP1 (sphingosine-1-phosphate phosphatase 1)
- SGPP2 (sphingosine-1-phosphate phosphatase 2)
- SMPD1 (sphingomyelin phosphodiesterase 1)
- SMPD2 (sphingomyelin phosphodiesterase 2)
- SMPD3 (sphingomyelin phosphodiesterase 3)
- SMPD4 (sphingomyelin phosphodiesterase 4)
- SMPDL3A (sphingomyelin phosphodiesterase acid like 3A)
- SPHK1 (sphingosine kinase 1)
- SUMF1 (sulfatase modifying factor 1)
- SUMF2 (sulfatase modifying factor 2)
